Organism: Homo sapiens
Source: Rat Genome Database disease ontology annotations
Evidence codes: EXP inferred from experiment; IAGP association of genotype and phenotype

Genes annotated directly (2):
- GPSM2 (G protein signaling modulator 2): EXP from CTD PMID:22578326; IAGP from ClinVar; IAGP from OMIM; 10 more
- SPTB (spectrin beta, erythrocytic): IAGP from ClinVar PMID:1391962

Disease: Chudley-Mccullough syndrome
Identifier: DOID:9000177
Synonyms: autosomal recessive deafness 82; bilateral sensorineural deafness and hydrocephalus due to foramen of monro obstruction; CMCS; DFNB82; sensorineural deafness with partial agenesis of the corpus callosum and arachnoid cysts
Parent terms: is a sensorineural hearing loss; is a syndrome; is a Agenesis of Corpus Callosum; is a Arachnoid Cysts
